visceral heterotaxy 8
Rattus norvegicus, Alliance of Genome Resources disease annotations

A visceral heterotaxy that is characterized by visceral situs inversus associated with complex congenital heart malformations caused by defects in the normal left-right asymmetric positioning of internal organs and that has material basis in homozygous or compound heterozygous mutation in the PKD1L1 gene on chromosome 7p12.

Identifier: DOID:0051022
Synonyms: HTX8; Visceral Heterotaxy 8, Autosomal
Parent terms: is a autosomal recessive disease; is a Visceroatrial Heterotaxy, Autosomal Recessive
Evidence codes: IEA electronic annotation

Associated genes (1):
- Pkd1l1 (polycystin 1 like 1, transient receptor potential channel interacting): implicated via orthology, IEA based on PKD1L1 (Hsa)
